# alpha-1,4-N-acetylgalactosaminyltransferase activity

Organism: Rattus norvegicus
Source: Gene Ontology annotations
Aspect: molecular function
Evidence codes: IEA electronic annotation; ISO sequence orthology

Catalysis of the reaction: an N-acetyl-beta-D-galactosaminyl derivative + UDP-N-acetyl-alpha-D-galactosamine = an N-acetyl-alpha-D-galactosaminyl-(1->4)-N-acetyl-beta-D-galactosaminyl derivative + UDP + H+.

Genes annotated directly (1):
- Extl2 (exostosin-like glycosyltransferase 2): enables, IEA; ISO

Identifier: GO:0035248
Synonyms: alpha-1,4-GalNAc transferase activity
Parent terms: is a acetylgalactosaminyltransferase activity
